Organism: Homo sapiens
Source: miEAA, miRTarBase mature

microRNAs (8):
- hsa-miR-196a-5p
- hsa-miR-548c-3p
- hsa-miR-215-5p
- hsa-miR-32-5p
- hsa-miR-92b-3p
- hsa-miR-142-3p
- hsa-miR-192-5p
- hsa-miR-218-5p

microRNA set: ITGAV
